# mmu-miR-6917-3p

Organism: Mus musculus
Source: DIANA-TarBase v9

Targets supported by HITS-CLIP (6):
Arf1 Ccdc47 Dsg3 Mgat1 Prkar1a Rapgefl1
